Organism: Homo sapiens
Source: Enrichr library WikiPathways 2016
Set type: genes taking part in a curated pathway
Resource: http://www.wikipathways.org/index.php/Download_Pathways

Genes (9):
- PNMT (phenylethanolamine N-methyltransferase)
- NNMT (nicotinamide N-methyltransferase)
- MAT1A (methionine adenosyltransferase 1A)
- TPMT (thiopurine S-methyltransferase)
- INMT (indolethylamine N-methyltransferase)
- MAT2B (methionine adenosyltransferase 2 non-catalytic beta subunit)
- MAT2A (methionine adenosyltransferase 2A)
- COMT (catechol-O-methyltransferase)
- HNMT (histamine N-methyltransferase)

Set: Methylation Pathways Homo sapiens WP704
